chondrodysplasia with joint dislocations gPAPP type
Caenorhabditis elegans, Alliance of Genome Resources disease annotations

An osteochondrodysplasia characterized by prenatal onset of disproportionate short stature, shortening of the limbs, joint hyperlaxity and/or dislocations, micrognathia, cleft palate, brachydactyly, short metacarpals, supernumerary carpal ossification centers and dysmorphic facial features that has material basis in homozygous or compound heterozygous mutation in the IMPAD1 gene on chromosome 8q12.

Identifier: DOID:0112224
Synonyms: BPNT2-RELATED CONDITION; GPAPP deficiency
Parent terms: is a autosomal recessive disease; is a osteochondrodysplasia; is a Joint Instability
Evidence codes: IEA electronic annotation

Associated genes (1):
- gpap-1 (Putative inositol monophosphatase 3): implicated via orthology, IEA based on BPNT2 (Hsa), Bpnt2 (Mmu)
